positive regulation of calcineurin-NFAT signaling cascade
Gallus gallus, Gene Ontology annotations

Any process that activates or increases the frequency, rate or extent of signaling via the calcineurin-NFAT signaling cascade.

Identifier: GO:0070886
Synonyms: positive regulation of calcineurin-NFAT signalling cascade; up regulation of calcineurin-NFAT signaling cascade; up-regulation of calcineurin-NFAT signaling cascade; upregulation of calcineurin-NFAT signaling cascade
Parent terms: is a regulation of calcineurin-NFAT signaling cascade; is a positive regulation of calcineurin-mediated signaling
Regulates: positively regulates calcineurin-NFAT signaling cascade
Aspect: biological process
Evidence codes: IBA biological aspect of ancestor; IEA electronic annotation

Genes annotated directly (2):
- LMCD1 (LIM and cysteine rich domains 1): involved in, IBA; IEA
- C10orf71 (C10orf71 homolog): involved in, IBA

Genes annotated directly: involved in, IEA (4):
- IGF1 (insulin like growth factor 1)
- CHERP (calcium homeostasis endoplasmic reticulum protein)
- CIB1 (calcium and integrin binding family member 1)
- PTBP1 (polypyrimidine tract binding protein 1)
